Organism: Canis lupus familiaris
Source: Gene Ontology annotations
Aspect: biological process
Evidence codes: IEA electronic annotation; ISS sequence or structural similarity

Genes annotated directly (3):
- QKI (QKI, KH domain containing RNA binding): involved in, IEA; ISS
- VPS54 (VPS54 subunit of GARP complex): involved in, IEA
- NR3C1 (nuclear receptor subfamily 3 group C member 1): involved in, IEA

Further genes annotated to more specific terms (1):
NRROS

GO term: microglia differentiation
The process in which a relatively unspecialized cell acquires specialized features of a microglial cell. Microglia are glial cells that act as the immune cells of the central nervous system. They form part of the supporting structure of this system.
Identifier: GO:0014004
Synonyms: microglial cell differentiation
Parent terms: is a glial cell differentiation; is a macrophage differentiation; part of central nervous system development
Child terms with annotated genes: microglia development (1)
